SNAI1 (snail family transcriptional repressor 1)
Homo sapiens, ChEA3 tissue library, muscle

Content: genes co-expressed with the factor in samples of this tissue

Co-expressed genes (300):
IL11, TGFB1, SPHK1, CLCF1, SACK1G, ISLR, DLX2, FOXC2, CYP2S1, CACNG7, YRDC, RP11-566K11.2, ABC13-47488600E17.1, F8A2, MBOAT7, FXYD5, FOXD1, KLF16, STX1A, GATA2, TMEM184B, ADAT3, FOSL1, SH3BGRL3, LRRC15,
AC005077.14, TRPV4, TMEM59L, PRSS3, PHLDA2, STATH, VASN, GP5, UCN2, LRRC8A, FURIN, SLC25A22, TPBG, ISLR2, ALG3, ZNF804A, PRAF2, AMTN, TSPO, IMPDH1, CBARP, CARMIL2, MYADM, ZSWIM4, RHOG,
AADAC, PLK3, SH3RF1, APCDD1L, PANX2, SLC52A2, AC018755.16, SLC35C1, RP11-126O22.7, TMEM214, GLI2, BCL3, C11orf24, TOX2, REEP4, C11orf91, SNAPC2, RCE1, CTU1, FOXO3B, IL17C, SMOX, CCN2, LMF2, KLHL17,
NPPC, TOR4A, B4GALT1, OSCAR, ENG, PRR35, SLC17A9, TRAF3, GPR150, TNFRSF10B, GALR2, BICD1P1, SCARF2, CDR2L, ZC3H12A, TMEM44, RASSF1, SLC38A12, KCTD5, PEAR1, KRT8P42, RIPK2, PTBP1P, PLOD3, RIN1,
POM121B, KCNG1, TENT4A, SLC35A2, PRR7, PTGS1, HMGA1, PIEZO1, PCNX3, TLCD3A, COTL1, CKAP4, SLC7A1, AF131216.1, ELOVL1, CRLF1, SEC14L2, NCLN, PGLS, KDELR1, CHSY1, MOGS, SERTAD1, DUSP2, PROZ,
USB1, PRMT2IP, ELF4, GRIN2D, YIF1B, KLK9, SHB, ADPGK, BDKRB1, GPAA1, BET1L, RELB, PRRX2, MFSD12, RP11-53M11.5, SOX9, IER3, SPATS2, PUSL1, CDA, FNDC11, F2RL1, GNL3LP1, LIF, EGR4,
RAB43, MAP1S, XXYLT1, CD276, SLC16A13, SOWAHC, RBM14, SKI, ADORA2B, MSX1, GNB2, PLEK2, SLC25A1P1, SLC10A3, DADB-127H9.10, NT5DC2, ITPRIP, LPCAT1, PLOD1, COLGALT1, RGS4, RAVER1, HM13, GRINA, C17orf100,
YIPF3, GPR75-ASB3, ACTG1, DIRAS3, CANT1, HCG4, LOX, MMP14, SEC24C, CMIP, P4HB, MIER2, PRKD2, SEC61A1, COL1A1, NUAK2, PPAN-P2RY11, IGFBP1, SMAGP, AMPD2, NPAS2, SRM, XPO6, RAC2, SHC1,
TMEM54, BHLHA15, C17orf107, KCTD11, MEX3D, HEG1, KRTAP4-12, PLAUR, NPDC1, ECE1, ASPHD1, NKX1-1, TRNP1, IER5L, RNF4, PLXNA3, SLC7A5, P3H1, PXDC1, AP2A1, ATOSB, FKBP10, MYD88, ARHGDIA, TSKU,
SLC1A5, SF3B4, SEC24A, SAMD11, TVP23C-CDRT4, CDR2, TTYH3, EDEM1, TUBA1C, SOX17, MPC1L, TICAM1, SEC24D, GANAB, SHISA5, TNFRSF10D, NDEL1, SPOCD1, U82695.9, LDOC1, VASP, LRRC59, MMP17, AFAP1, TMEM256-PLSCR3,
WNK4, SURF4, PTGER1, ADM2, GPR25, ATP5MC1P4, ATP1B3, TBC1D10A, GAS2L1, TXNDC5, ENC1, SEL1L3, SERP1, ODC1, QPCTL, RGS19, AP2A2, EXT2, SNAPC4, GNAI2, CREB3L2, ARPC1B, SPRED2, TGIF2P1, MARVELD1,
CLSTN1, MARK2P9, ALG2, FKBP1A, ACTB, PXDN, MYO10, PI4K2A, ZNF574, ZYX, P3H3, SLC2A6, CHIC2, PRDM8, RP11-126O22.9, BAIAP2, PPP1R18, TMED9, ZDHHC8, RP11-126O22.3, PCK2, CAPN5, PCDHGB5, WDR45B, CHPF2
